Organism: Homo sapiens
Source: DGIdb

Targets (7):
- GRB2 (growth factor receptor bound protein 2): NCI
- GPI (glucose-6-phosphate isomerase): NCI
- MAPK14 (mitogen-activated protein kinase 14): NCI
- NRG1 (neuregulin 1): NCI
- PIK3CG (phosphatidylinositol-4,5-bisphosphate 3-kinase catalytic subunit gamma): NCI
- FST (follistatin): NCI
- GFAP (glial fibrillary acidic protein): NCI

Compound: RECOMBINANT HEREGULIN
